Organism: Mus musculus
Source: Alliance of Genome Resources curated wild-type expression (part 1 of 2)
Aspect: anatomical structure

Genes expressed here (650):
- 9430015G10Rik: (TS02, knock-in reporter) PMID:26142281
- AA536875: (TS02, RT-PCR) PMID:31777931
- Abcb1b: (TS02, immunohistochemistry) PMID:7903262
- Acadm: (TS02, RT-PCR) PMID:21731673
- Ace2: (TS02, immunohistochemistry) PMID:36611813
- Acp6: (TS02, RT-PCR) PMID:21731673
- Actb: (TS02, RT-PCR) PMID:21731673; (TS02, immunohistochemistry) PMID:21778137
- Actg1 (actin, gamma, cytoplasmic 1): (TS02, immunohistochemistry) PMID:21778137
- Acvr1b (activin A receptor, type 1B): (TS02, RT-PCR) PMID:21731673
- Acvr2b: (TS02, RT-PCR) PMID:21731673
- Acvrl1: (TS02, RT-PCR) PMID:21731673
- Ago1: (TS02, RT-PCR) PMID:21731673
- Ago2: (TS02, RT-PCR) PMID:21731673
- Ago3: (TS02, RT-PCR) PMID:21731673
- Aifm1: (TS02, RT-PCR) PMID:21731673
- Aire: (TS02, immunohistochemistry) PMID:22540148
- Akt1: (TS02, immunohistochemistry) PMID:31190160
- Alkbh8: (TS02, RT-PCR) PMID:39280612
- Amhr2: (TS02, RT-PCR) PMID:21731673
- Ankrd22: (TS02, RT-PCR) PMID:35640597
- Ankrd35: (TS02, RT-PCR) PMID:21731673
- Ap2s1: (TS02, immunohistochemistry) PMID:25096407
- Aqp3 (aquaporin 3): (TS02, immunohistochemistry) PMID:12679107
- Aqp9: (TS02, immunohistochemistry) PMID:12679107
- Art3: (TS02, RT-PCR) PMID:25896510
- Atf1: (TS02, RT-PCR) PMID:19776387; (TS02, immunohistochemistry) PMID:19776387
- Atm: (TS02, immunohistochemistry) PMID:21593482
- Atp11b (ATPase, class VI, type 11B): (TS02, RT-PCR) PMID:21731673
- Atr: (TS02, immunohistochemistry) PMID:21593482
- Atrx: (TS02, immunohistochemistry) PMID:27863708; (TS02, immunohistochemistry) PMID:31029404
- B2m: (TS02, RT-PCR) PMID:1380797
- B3gnt5: (TS02, RNA in situ) PMID:19014510
- Bap1: (TS02, western) PMID:41851118
- Bbs2: (TS02, RT-PCR) PMID:21731673
- Bcas2: (TS02, immunohistochemistry) PMID:26428007
- Bcl2: (TS02, immunohistochemistry) PMID:21248291
- Bcl2l10: (TS02, immunohistochemistry) PMID:36341977
- Bcl2l14: (TS02, RT-PCR) PMID:21731673
- Bcl2l2: (TS02, RT-PCR) PMID:21731673
- Bex1: (TS02, RT-PCR) PMID:21731673
- Blk: (TS02, immunohistochemistry)
- Bmi1: (TS02, immunohistochemistry) PMID:24670652; (TS02, RT-PCR) PMID:21731673
- Bmp15: (TS02, RT-PCR) PMID:21731673
- Bmp2: (TS02, immunohistochemistry) PMID:33614644
- Bmp4: (TS02, RT-PCR) PMID:21731673
- Bmp6: (TS02, RT-PCR) PMID:21731673
- Bmpr1b: (TS02, RT-PCR) PMID:21731673
- Bmpr2: (TS02, RT-PCR) PMID:21731673
- Brca2: (TS02, RT-PCR) PMID:21731673
- Brd4: (TS02, immunohistochemistry) PMID:25146928
- Bsg: (TS02, immunohistochemistry) PMID:18385447
- Btg4: (TS02, RT-PCR) PMID:15237213; (TS02, RT-PCR) PMID:31777931
- Bzw1 (basic leucine zipper and W2 domains 1): (TS02, immunohistochemistry) PMID:36333315
- Ca9: (TS02, RT-PCR) PMID:31777931
- Cacna1c: (TS02, immunohistochemistry) PMID:12606379; (TS02, RT-PCR) PMID:12606379
- Camk2a: (TS02, immunohistochemistry) PMID:18351675
- Camk2g: (TS02, RT-PCR) PMID:19776387
- Camk4: (TS02, RT-PCR) PMID:19776387
- Camkk2: (TS02, RT-PCR) PMID:19776387
- Casp9: (TS02, RT-PCR) PMID:21731673
- Cat: (TS02, immunohistochemistry) PMID:18385447
- Cbx5: (TS02, RT-PCR) PMID:22622086; (TS02, immunohistochemistry) PMID:22622086
- Ccm2: (TS02, immunohistochemistry) PMID:17214902
- Ccna2: (TS02, knock-in reporter) PMID:8988174; (TS02, knock-in reporter) PMID:10864467
- Ccnb1: (TS02, RT-PCR) PMID:21731673
- Ccnb2: (TS02, RT-PCR) PMID:21731673
- Ccnd1: (TS02, RT-PCR) PMID:21731673
- Ccnd3: (TS02, RT-PCR) PMID:21731673
- Ccne1: (TS02, RT-PCR) PMID:21731673
- Ccnt1 (cyclin T1): (TS02, immunohistochemistry) PMID:21639898
- Cd2ap: (TS02, knock-in reporter) PMID:26142281
- Cd81: (TS02, RT-PCR) PMID:1380797
- Cdc20: (TS02, RT-PCR) PMID:21731673
- Cdc37: (TS02, RT-PCR) PMID:21731673
- Cdc42: (TS02, immunohistochemistry) PMID:17154294
- Cdca8: (TS02, RT-PCR) PMID:18311593
- Cdh1: (TS02, immunohistochemistry) PMID:10775650; (TS02, immunohistochemistry) PMID:18423437; 2 more
- Cdh4: (TS02, RT-PCR) PMID:21731673
- Cdk11b: (TS02, knock-in reporter) PMID:26142281
- Cdk12 (cyclin dependent kinase 12): (TS02, immunohistochemistry) PMID:26658019
- Cdk16: (TS02, RT-PCR) PMID:35640597
- Cdk9: (TS02, immunohistochemistry) PMID:21639898
- Cdyl: (TS02, RT-PCR) PMID:21731673
- Cebpd: (TS02, immunohistochemistry) PMID:18351675
- Celf1: (TS02, knock-in reporter) PMID:17130239
- Cenpa: (TS02, immunohistochemistry) PMID:22622086
- Cers6: (TS02, knock-in reporter) PMID:26142281
- Cfl1: (TS02, immunohistochemistry) PMID:19751773
- Cgn: (TS02, immunohistochemistry) PMID:8325238
- Chchd10: (TS02, RT-PCR) PMID:21731673
- Chd1: (TS02, immunohistochemistry) PMID:26092847; (TS02, immunohistochemistry) PMID:25480920
- Chd4: (TS02, immunohistochemistry) PMID:22206758
- Chek1: (TS02, immunohistochemistry) PMID:26428007
- Clcn5: (TS02, RNA in situ) PMID:38458200
- Cnot7: (TS02, RT-PCR) PMID:31777931
- Coil: (TS02, immunohistochemistry) PMID:16855206
- Cops8 (COP9 signalosome subunit 8): (TS02, immunohistochemistry) PMID:15237213
- Cpeb1: (TS02, immunohistochemistry) PMID:35778392; (TS02, RT-PCR) PMID:15237213
- Cpsf2: (TS02, immunohistochemistry) PMID:35778392
- Cpsf6: (TS02, immunohistochemistry) PMID:36563685; (TS02, RT-PCR) PMID:36563685
- Cpsf7: (TS02, immunohistochemistry) PMID:36563685; (TS02, RT-PCR) PMID:36563685
- Crabp2: (TS02, immunohistochemistry) PMID:34045724
- Crb3: (TS02, immunohistochemistry) PMID:29155075
- Creb1: (TS02, western) PMID:19776387
- Crebbp: (TS02, RT-PCR) PMID:41811946
- Crebrf: (TS02, immunohistochemistry) PMID:23400243
- Crebzf: (TS02, RT-PCR) PMID:24325733; (TS02, immunohistochemistry) PMID:24325733
- Ctcf: (TS02, immunohistochemistry) PMID:40804526
- Ctnna1: (TS02, knock-in reporter) PMID:26142281
- Ctnnb1: (TS02, RT-PCR) PMID:21731673; (TS02, immunohistochemistry) PMID:15366019
- Cyp51: (TS02, immunohistochemistry) PMID:19007561
- Daxx: (TS02, immunohistochemistry) PMID:31029404
- Dazl: (TS02, immunohistochemistry) PMID:17761180; (TS02, RT-PCR) PMID:21731673
- Dctn2: (TS02, immunohistochemistry) PMID:16123238
- Ddb1: (TS02, western) PMID:30111536
- Ddx1: (TS02, RT-PCR) PMID:35778392; (TS02, immunohistochemistry) PMID:35778392
- Ddx3x: (TS02, RNA in situ) PMID:38458200; (TS02, immunohistochemistry) PMID:25050112
- Dgcr8: (TS02, RT-PCR) PMID:21731673
- Diablo: (TS02, immunohistochemistry) PMID:15709158
- Dicer1: (TS02, RT-PCR) PMID:24209619; (TS02, RT-PCR) PMID:21731673
- Dkk1: (TS02, immunohistochemistry) PMID:18068158
- Dkk3: (TS02, immunohistochemistry) PMID:18351675
- Dnmt1: (TS02, RT-PCR) PMID:21731673; (TS02, western) PMID:18221528; 3 more
- Dnmt3a: (TS02, immunohistochemistry) PMID:15634679; (TS02, immunohistochemistry) PMID:29027601; 1 more
- Dnmt3b: (TS02, immunohistochemistry) PMID:29027601; (TS02, immunohistochemistry) PMID:15634679; 1 more
- Dnmt3l (DNA methyltransferase 3-like): (TS02, RT-PCR) PMID:21731673; (TS02, immunohistochemistry) PMID:23293288
- Dot1l: (TS02, immunohistochemistry) PMID:35143761
- Dppa1: (TS02, RT-PCR) PMID:21731673
- Dppa2: (TS02, immunohistochemistry) PMID:16990585; (TS02, immunohistochemistry) PMID:34878123; 1 more
- Dppa3: (TS02, immunohistochemistry) PMID:11900980; (TS02, immunohistochemistry) PMID:29158485; 3 more
- Dppa4: (TS02, RT-PCR) PMID:21731673; (TS02, RT-PCR) PMID:31000741; 1 more
- Dppa5a: (TS02, RNA in situ) PMID:16872451; (TS02, immunohistochemistry) PMID:16872451; 1 more
- Drosha: (TS02, RT-PCR) PMID:21731673
- Dux: (TS02, RT-PCR) PMID:31777931; (TS02, immunohistochemistry) PMID:34267371
- Dvl1: (TS02, western) PMID:17005174
- Dvl2: (TS02, immunohistochemistry) PMID:18351675; (TS02, western) PMID:17005174
- Dvl3: (TS02, western) PMID:17005174
- E2f1: (TS02, RT-PCR) PMID:21731673
- Eed: (TS02, RT-PCR) PMID:21731673
- Ehmt2: (TS02, RT-PCR) PMID:21731673
- Eif1a: (TS02, immunohistochemistry) PMID:34405343; (TS02, RT-PCR) PMID:36178098; 1 more
- Eif2s2: (TS02, RT-PCR) PMID:21731673
- Eif4e: (TS02, western) PMID:34013332; (TS02, immunohistochemistry) PMID:34013332
- Elavl1: (TS02, immunohistochemistry) PMID:15237213; (TS02, RT-PCR) PMID:15237213
- Elavl2 (ELAV like RNA binding protein 2): (TS02, RT-PCR) PMID:15237213; (TS02, immunohistochemistry) PMID:15237213
- Ell3: (TS02, immunohistochemistry) PMID:37591949
- Enah: (TS02, RT-PCR) PMID:21731673
- Eomes: (TS02, immunohistochemistry) PMID:15880683
- Ep300 (E1A binding protein p300): (TS02, RT-PCR) PMID:41811946; (TS02, immunohistochemistry) PMID:18351675; 1 more
- Eras (ES cell-expressed Ras): (TS02, RT-PCR) PMID:21731673; (TS02, RT-PCR) PMID:26269429
- Erv4: (TS02, RT-PCR) PMID:34405343; (TS02, RT-PCR) PMID:36178098
- Esrrb: (TS02, RT-PCR) PMID:27015307; (TS02, RT-PCR) PMID:21731673
- Etnk1: (TS02, RT-PCR) PMID:21731673
- Ezh2: (TS02, RT-PCR) PMID:21731673; (TS02, immunohistochemistry) PMID:35974030
- Faf1: (TS02, immunohistochemistry) PMID:18303090; (TS02, immunohistochemistry) PMID:28630100; 1 more
- Fancl: (TS02, RT-PCR) PMID:21731673
- Fbl: (TS02, RT-PCR) PMID:31000741; (TS02, immunohistochemistry) PMID:7772340; 1 more
- Fblim1: (TS02, RT-PCR) PMID:21731673
- Fbxo15: (TS02, RT-PCR) PMID:21731673
- Fbxo31: (TS02, RT-PCR) PMID:21731673
- Fbxw16 (F-box and WD-40 domain protein 16): (TS02, RT-PCR) PMID:21731673
- Fgf1: (TS02, RT-PCR) PMID:21731673
- Fgf4: (TS02, RT-PCR) PMID:21731673
- Fgf8: (TS02, RT-PCR) PMID:21731673
- Fgfr2: (TS02, RT-PCR) PMID:21731673
- Fgfr3: (TS02, RT-PCR) PMID:21731673
- Fgr: (TS02, immunohistochemistry)
- Fn1: (TS02, immunohistochemistry) PMID:23021200
- Fos: (TS02, immunohistochemistry) PMID:21248291
- Foxc1: (TS02, RT-PCR) PMID:21731673
- Foxg1: (TS02, immunohistochemistry) PMID:37536505
- Foxh1: (TS02, immunohistochemistry) PMID:27432806
- Foxo1: (TS02, immunohistochemistry) PMID:25929834
- Foxo3: (TS02, immunohistochemistry) PMID:25929834
- Foxo4: (TS02, immunohistochemistry) PMID:25929834
- Fyn: (TS02, immunohistochemistry)
- Fzd1: (TS02, immunohistochemistry) PMID:18351675
- Fzd3: (TS02, RT-PCR) PMID:21731673
- Fzd4: (TS02, immunohistochemistry) PMID:18351675
- Fzd5: (TS02, immunohistochemistry) PMID:18351675
- Fzd7: (TS02, RT-PCR) PMID:21731673
- Fzd9: (TS02, RT-PCR) PMID:21731673
- Fzr1: (TS02, western) PMID:23097041
- Gapdh: (TS02, RT-PCR) PMID:21731673
- Gata2: (TS02, RT-PCR) PMID:21731673; (TS02, immunohistochemistry) PMID:28232602
- Gata4: (TS02, RT-PCR) PMID:21731673
- Gata6 (GATA binding protein 6): (TS02, RT-PCR) PMID:21731673
- Gbx2: (TS02, RT-PCR) PMID:21731673
- Gdf9: (TS02, RT-PCR) PMID:21731673
- Gemin2: (TS02, RT-PCR) PMID:21731673
- Ghr: (TS02, immunohistochemistry) PMID:9144201
- Gli3: (TS02, RT-PCR) PMID:21731673
- Gm45011: (TS02, RNA in situ) PMID:30550787
- Gmnn: (TS02, immunohistochemistry) PMID:16847348
- Gnai1: (TS02, immunohistochemistry) PMID:26062014
- Gnai2: (TS02, immunohistochemistry) PMID:26062014
- Gnl3l: (TS02, RNA in situ) PMID:38458200
- Gpr19: (TS02, RT-PCR) PMID:21731673
- Gpsm2: (TS02, immunohistochemistry) PMID:26062014
- Grn: (TS02, immunohistochemistry) PMID:10625564
- Gsc: (TS02, RT-PCR) PMID:21731673
- Gsk3b: (TS02, RT-PCR) PMID:21731673
- Gtf2ird1 (general transcription factor II I repeat domain-containing 1): (TS02, immunohistochemistry) PMID:12971990
- Guca1a: (TS02, RT-PCR) PMID:36178098; (TS02, RT-PCR) PMID:31777931
- Gzmg: (TS02, RNA in situ) PMID:20704734; (TS02, immunohistochemistry) PMID:20704734
- H1f0: (TS02, immunohistochemistry) PMID:9499577
- H1f8: (TS02, immunohistochemistry) PMID:11171391
- H2-D1: (TS02, immunohistochemistry) PMID:9764360
- H2ac1: (TS02, immunohistochemistry) PMID:24506885; (TS02, RT-PCR) PMID:24506885
- H2ax: (TS02, immunohistochemistry) PMID:26428007
- H2az1: (TS02, RT-PCR) PMID:28663368
- H2bc1: (TS02, RT-PCR) PMID:24506885; (TS02, immunohistochemistry) PMID:24506885
- Hck: (TS02, immunohistochemistry)
- Hdac1 (histone deacetylase 1): (TS02, western) PMID:18501342; (TS02, RT-PCR) PMID:18501342; 3 more
- Hdac2: (TS02, RT-PCR) PMID:18501342; (TS02, RT-PCR) PMID:21731673; 2 more
- Hdac3: (TS02, immunohistochemistry) PMID:18501342; (TS02, western) PMID:18501342; 2 more
- Hdac4: (TS02, RT-PCR) PMID:21731673
- Hdac5: (TS02, RT-PCR) PMID:21731673
- Hdac6: (TS02, RT-PCR) PMID:21731673
- Hdac8: (TS02, RT-PCR) PMID:21731673
- Hdac9: (TS02, RT-PCR) PMID:21731673
- Hif1a: (TS02, immunohistochemistry) PMID:27148974
- Hjurp: (TS02, knock-in reporter) PMID:26142281
- Hmcn1: (TS02, immunohistochemistry) PMID:21215633; (TS02, immunohistochemistry) PMID:34504132
- Hmcn2: (TS02, immunohistochemistry) PMID:21215633; (TS02, immunohistochemistry) PMID:34504132
- Hmgb1: (TS02, immunohistochemistry) PMID:17290427; (TS02, immunohistochemistry) PMID:9767109
- Hoxa3: (TS02, RT-PCR) PMID:21567651
- Hoxa9: (TS02, RT-PCR) PMID:21731673
- Hoxb9: (TS02, RT-PCR) PMID:21567651
- Hoxd1: (TS02, RT-PCR) PMID:21567651
- Hoxd13: (TS02, RT-PCR) PMID:35778392
- Hoxd9: (TS02, RT-PCR) PMID:21731673
- Hprt1: (TS02, RT-PCR) PMID:21731673; (TS02, RNA in situ) PMID:38458200
- Hras (Hras proto-oncogene, GTPase): (TS02, RT-PCR) PMID:21731673
- Hsbp1: (TS02, knock-in reporter) PMID:24380799
- Hsf1: (TS02, immunohistochemistry) PMID:24670652
- Hspa1b (heat shock protein family A (Hsp70) member 1B): (TS02, RT-PCR) PMID:34405343
- Hspa2 (heat shock protein family A (Hsp70) member 2): (TS02, RT-PCR) PMID:35640597
- Hspa9: (TS02, immunohistochemistry) PMID:7577442
- Hspb1: (TS02, immunohistochemistry) PMID:11774370
- Htatsf1: (TS02, RNA in situ) PMID:38458200
- Id1: (TS02, RT-PCR) PMID:21731673
- Id2: (TS02, RT-PCR) PMID:21731673
- Id3: (TS02, RT-PCR) PMID:21731673
- Id4: (TS02, RT-PCR) PMID:21731673
- Ifitm1: (TS02, RT-PCR) PMID:21731673
- Ifitm3: (TS02, RT-PCR) PMID:21731673
- Igf2: (TS02, RNA in situ) PMID:11260268
- Igf2bp2: (TS02, immunohistochemistry) PMID:31406667
- Igf2r (insulin-like growth factor 2 receptor): (TS02, immunohistochemistry) PMID:12729502
- Igfbp2: (TS02, RT-PCR) PMID:9093203
- Igfbp3 (insulin-like growth factor binding protein 3): (TS02, RT-PCR) PMID:9093203
- Igfbp4: (TS02, RT-PCR) PMID:9093203
- Ing1: (TS02, RT-PCR) PMID:15237213
- Iqgap1 (IQ motif containing GTPase activating protein 1): (TS02, immunohistochemistry) PMID:14516655
- Irx2: (TS02, RT-PCR) PMID:21731673
- Isl1: (TS02, RT-PCR) PMID:21731673
- Itga6: (TS02, immunohistochemistry) PMID:8081870
- Itpkc: (TS02, knock-in reporter) PMID:26142281
- Iws1: (TS02, immunohistochemistry) PMID:30846735; (TS02, RNA in situ) PMID:30846735
- Jag1: (TS02, RT-PCR) PMID:21731673
- Jag2: (TS02, RT-PCR) PMID:21731673
- Jak2: (TS02, immunohistochemistry) PMID:22740348
- Jarid2: (TS02, RT-PCR) PMID:21731673
- Kansl3: (TS02, RT-PCR) PMID:38769918
- Kat6a: (TS02, RT-PCR) PMID:21731673
- Kat6b: (TS02, RT-PCR) PMID:21731673
- Kcnh2 (potassium voltage-gated channel, subfamily H (eag-related), member 2): (TS02, immunohistochemistry) PMID:14668215
- Kcnk10: (TS02, immunohistochemistry) PMID:22419831
- Kcnk2: (TS02, immunohistochemistry) PMID:22419831
- Kcnk3 (potassium channel, subfamily K, member 3): (TS02, immunohistochemistry) PMID:22419831
- Kcnk4: (TS02, immunohistochemistry) PMID:22419831
- Kcnk9: (TS02, immunohistochemistry) PMID:22419831
- Kcnn3 (potassium intermediate/small conductance calcium-activated channel, subfamily N, member 3): (TS02, immunohistochemistry) PMID:22416006
- Kdm4c: (TS02, RT-PCR) PMID:21731673
- Kdm5b: (TS02, RT-PCR) PMID:21731673
- Kdr: (TS02, RT-PCR) PMID:21731673
- Khdc1a (KH domain containing 1A): (TS02, immunohistochemistry) PMID:20668163
- Khdc1b: (TS02, immunohistochemistry) PMID:20668163
- Khdc3: (TS02, immunohistochemistry) PMID:18057100; (TS02, RT-PCR) PMID:21731673
- Khdrbs1: (TS02, immunohistochemistry) PMID:18321792
- Kit: (TS02, RT-PCR) PMID:21731673
- Klf10: (TS02, RT-PCR) PMID:21731673; (TS02, RT-PCR) PMID:35640597
- Klf3 (Kruppel-like transcription factor 3 (basic)): (TS02, RT-PCR) PMID:21731673
- Klf4: (TS02, RT-PCR) PMID:21731673
- Klf5: (TS02, RT-PCR) PMID:25896510; (TS02, RT-PCR) PMID:21731673
- Kras: (TS02, RT-PCR) PMID:21731673
- Kremen1: (TS02, immunohistochemistry) PMID:18068158
- L3mbtl1: (TS02, immunohistochemistry) PMID:27081692
- L3mbtl2: (TS02, immunohistochemistry) PMID:27081692
- Lck: (TS02, immunohistochemistry)
- Ldhb: (TS02, RT-PCR) PMID:16582413
- Ldhc: (TS02, immunohistochemistry) PMID:16582413
- Lef1: (TS02, immunohistochemistry) PMID:18351675
- Lep: (TS02, immunohistochemistry) PMID:9464852
- Lepr: (TS02, immunohistochemistry) PMID:9464852
- Lhx1: (TS02, RT-PCR) PMID:21731673
- Lhx2: (TS02, RT-PCR) PMID:21731673
- Lin28a: (TS02, immunohistochemistry) PMID:22540148; (TS02, immunohistochemistry) PMID:23172912
- Lrp5 (low density lipoprotein receptor-related protein 5): (TS02, immunohistochemistry) PMID:18351675; (TS02, RT-PCR) PMID:21731673
- Lrp6: (TS02, RT-PCR) PMID:21731673; (TS02, immunohistochemistry) PMID:18351675
- Lrrc2: (TS02, RT-PCR) PMID:21731673
- Lsm14b: (TS02, western) PMID:37889087; (TS02, RT-PCR) PMID:37889087
- Ltf: (TS02, RNA in situ) PMID:10098524
- Lyn: (TS02, immunohistochemistry)
- Manba: (TS02, RT-PCR) PMID:21731673
- Map2k3: (TS02, immunohistochemistry) PMID:17214902
- Map2k4: (TS02, immunohistochemistry) PMID:17214902
- Map2k6: (TS02, immunohistochemistry) PMID:17214902
- Map3k3 (mitogen-activated protein kinase kinase kinase 3): (TS02, immunohistochemistry) PMID:17214902
- Mapk1: (TS02, western) PMID:30111536; (TS02, immunohistochemistry) PMID:23123966
- Mapk3: (TS02, immunohistochemistry) PMID:23123966; (TS02, western) PMID:30111536
- Mark2: (TS02, immunohistochemistry) PMID:16123238
- Max: (TS02, RT-PCR) PMID:21731673
- Mbd2: (TS02, RT-PCR) PMID:21731673
- Mbd3: (TS02, immunohistochemistry) PMID:17708683; (TS02, RT-PCR) PMID:21731673
- Mbtd1 (mbt domain containing 1): (TS02, RT-PCR) PMID:15237213

Structure: 2-cell stage embryo
Identifier: EMAPA:16036
Parent terms: is a early embryo; part of 2-cell stage conceptus
